CHiP KLF4-18555785
Mus musculus, Enrichr library ESCAPE

Study: PMID:18555785
Set type: gene sets from embryonic stem cell studies: binding targets, perturbation responses, interactions and screen hits
Resource: http://www.maayanlab.net/ESCAPE/

Genes (2443):
Nop16, Nacc1, Srsf7, Uvssa, Bmp8a, Paqr8, Cib1, Thbd, Serpini1, Prdx1, Pcna, Thap7, Dcun1d2, Iqgap3, BC021438, Cdkl1, Chd9, Ddi2, Hmgb2, Rnf167, Atg4d, Fbxo36, Ric8b, B3galnt2, Fbxo48,
Slc5a11, Mettl8, Bad, Dnajc1, ORF61, Tbc1d31, Birc5, Utp3, Trappc5, Gins3, Traf6, Gid8, Mov10, Add1, Dap, Trmo, Vps35l, Ube2r2, Cep78, Ints15, Txnl4a, Zfp707, Steap1, Impdh2, Mgmt,
Akt1s1, Hook3, Dcaf17, Zfp64, Tor2a, Nrtn, LOC622404, Jund, Abcf3, Dgkz, Dsn1, Cldn4, Pcgf3, Cpsf4l, LOC380728, Ppil1, Senp5, Fbxo45, Nutf2, Rgl2, Kcnk6, Snf8, Ppih, Bmper, Slc12a8,
Dazap1, Higd1a, Brdt, Ppp1r14a, Clip2, Eef2k, Fbxo39, Lrrc8d, Polr1g, Brpf3, Dmc1, Flvcr1, Gpr155, Polr3h, Caprin2, Mpnd, Rhog, Neil3, Arid3a, Olfm1, Dpysl2, Akip1, Tmem131, Supt4b, Cnep1r1,
Arhgap33, Lmnb1, Fam13b, Gfm2, Tada3, Mesd, Acly, Med9, Rnf130, Tube1, Mms19, Adrm1, Ctr9, E2f1, Acbd3, Acbd4, Ppib, Tle5, Angptl2, Cyb5a, Rdm1, Miso1, Snx11, Polr3g, Glp1r,
Tbc1d17, Rapgef6, Tert, Cavin3, Pdxdc1, Ppm1b, Snapc3, Tmem219, Ckmt1, Trim59, Fubp3, Klhl22, Usp42, Gpd1l, Tnfaip1, Wipf2, Cox20, Dusp7, Paics, Srrm3, Rack1, Slc13a2, Golga2, Glis1, Plod1,
Bcl10, Agk, Ube2d1, Yme1l1, Eya3, Sar1a, Foxm1, Cyb5r1, Cox19, Mrps2, Anks1, Mlf2, Dync1h1, Tmod3, Cfap410, Asb1, Luc7l2, Psd4, Ppp1cb, Pmvk, Spryd3, Arhgap28, Dgat1, Zkscan3, Tuba1c,
Ncaph2, Tbx20, Pgm2l1, Frat2, Hs6st1, Cltc, Ptov1, Bag4, Reep6, Canx, Gse1, Unc119, Xrcc3, Nuf2, Adgre5, Ncoa3, Zfp3, Med4, Kctd19, Vwa1, Fyn, Exo5, Txnip, Phf1, Oaz2,
Ptprn2, Dnajc22, Kif26b, Stard4, Nfatc3, Wdr4, Lsm12, Nid2, Rps6ka3, Tbc1d13, Plin3, Mrpl40, Ccno, Ccs, Mzt2, Mrpl47, Dnajc6, Spmap1, Ripk1, Gtf2a2, 1700067K01Rik, Lrp6, Irf6, Smap1, Ddx31,
Nup50, Ssr1, Rlim, Rbpms, Snai3, Skap2, Dusp10, Zfp777, Sorbs3, Slc35e1, Pop7, Shcbp1l, Opa3, Acaa2, Ncbp2, Coq9, Fbxw8, BC056923, Hipk3, R3hcc1l, Zdhhc12, Notch2, Tigd5, Ccdc61, Hagh,
Cd68, Trip4, Tubgcp2, Zxdc, Tdrd1, St13, RAB1, Zfand3, Ttc13, Zfp784, Dap3, Tkt, Cct3, Klhl21, Mtmr14, Atf3, Akap8, Aip, Dyrk3, Ints12, Fbxl3, Cenpu, Map1lc3b, Mef2d, Dimt1,
Reep1, Bhlha15, Slc66a3, Slc4a11, Rad54l, Ror2, Bckdha, Utp18, Tcp1, Gpbp1l1, Etnk2, Pdss1, Agpat5, Itpkc, Opn3, Alg6, Pygo2, Nmt2, Pcmtd1, Dhx33, 4930447C04Rik, Zc3h12a, Rasa2, Spc25, Prpf3,
Stx12, LTO1, Pnpla3, Cct4, Slc66a2, Nuak1, Hmces, Bnip3, Top3a, Ms4a13, Slc33a2, Mrpl51, Spata6, Ecd, Wiz, Arv1, Itpr3, Pkm, Tmed6, Rnmt, Mnmip1, Asap3, C79407, Gnmt, Rassf7,
Entpd7, Polr1d, Neurl1a, Katnb1, Rpsa, Stat2, Cbx7, 2310011J03Rik, Tpra1, Phlda3, AU020772, Rpl21, Sel1l3, Sco1, Pcnp, Cbfb, Slc12a7, Spint1, Ier2, Pawr, Riok2, Sppl2b, Samtor, Anxa11, Zbtb37,
Rps2, Cpne4, Trappc2b, Zfp687, Tmem64, Msi2, Scaf4, Trappc2l, Dtx4, Mdp1, Krcc1, Map3k6, Phyh, Ccr9, Actr3, Krabd3, Nes, Foxd3, Tfdp2, Tmem120a, Angel1, Cnn3, Cltb, Ubash3b, Abl1,
Tapbp, 2810408A11Rik, Zranb2, Mterf3, Spata31e2, Narf, Fxr1, Fmc1, Rps15a, Mad1l1, Galns, Usp10, Ypel1, AA407452, Gtf2f2, Mast1, Mfap3, Bola3, Slc44a3, BC006662, Msh6, Abcg4, Man2c1, Hnrnpu, Pard6b,
Sec11a, Snrpd3, BC010787, Uaca, Mnd1, Ca13, Plscr3, Mars1, Htt, Hspa2, Foxd2, Mrnip, Rbpms2, Prrc1, Nr4a1, Gfod2, Kndc1, Ppp2r5b, Ankrd42, Gpx4, Tusc1, Hspa12a, Tmsb4x, Ppp1r10, Plekhg4,
Srsf5, Sbf1, Mad2l1bp, Hnrnpc, Ccni, Igf2bp3, Smim15, Ppp1cc, Mcmbp, Ppfia3, Amer3, Rbmxl1, Synrg, Anxa7, Pld2, Mycbp, Gtf2h1, Twsg1, Tmem132e, Rsbn1l, Igsf3, Pmaip1, Tef, Drc5, Cmc1,
Itgb3bp, Tbk1, Dner, Radil, Dynlt4, Vdac3, P2ry2, BC031901, Rraga, Stk24, Plxnb1, Kif2a, Nabp1, Kctd20, Clcn3, Cdc42, Cenatac, Skp2, Wdr55, Arf1, Thrap3, Arhgap12, Ift57, Tmem25, Chmp5,
Sgcb, Brpf1, Abtb1, Mpc1, Sdr39u1, Parp1, Oxct1, Adam17, Gtpbp2, Mapk9, Pdk1, BC011487, Prr11, Ralbp1, Wdr83, Ppp1r11, Ahi1, BC022593, Rock1, Mtrf1l, Foxa3, Lrrc57, Rbfa, Cdpf1, Ppp1r14b,
1110064P04RIK, Ctnnal1, Adissp, Hspb1, Ndufaf4, Serinc3, Deaf1, F2rl1, Cdca4, Ppp1r15b, Prkaca, Aagab, Ttc9c, Tuba1b, Ano1, Hnrnph1, Neil2, BC025575, Cacna1h, Ptms, Cers1, Rps11, Ttf2, Ankrd17, Rps28,
Hdgfl2, Mfge8, Zfp523, Mars2, Fam89a, Adcy7, Tbc1d15, Rab5c, Rcbtb1, Mybl2, Znhit2, Fancg, Rptor, Mon2, Uxs1, Hmgcll1, Sirt1, Tbc1d9b, Thap12, Sema4b, Tmpo, Sox12, Pbld2, Ilrun, Rps15,
Srsf3, Tmem65, Aco2, Usp15, Dvl2, Praf2, BC026585, Acyp1, Wdr20, Atp12a, Clptm1, Eogt, Mrpl16, Elmod2, Rpl23, Pip4k2a, Exosc5, Ncoa5, ODZ3, Atp5f1e, LENG4, Fgfr4, Lmbr1, Pou2f2, Foxn2,
AI661453, Sdc3, Chmp2a, Tle4, Nxf1, Cry2, Sntb2, Zfp189, Pgbd5, Socs3, Slc25a35, Ap1g1, Vps26a, Tsc22d4, Rnf19a, Sf3b6, Afmid, Smoc1, Cnot7, Crb3, Tsen34, Pcbp1, Msh5, Ndufb5, Matcap1,
Camta1, Txnrd1, Ahdc1, Ethe1, Rpp25, Zbtb6, Lmf1, Stn1, Eps15l1, Sp4, TRFP, Sorcs2, Habp4, Supt3, Entr1, Stra8, Spry1, Wnt8a, Anapc2, Ctnnb1, Amigo2, Ppfibp1, Spag9, Ddx55, Ttc39c,
Nod2, Gfus, Cpped1, Ost4, Fyttd1, Zdhhc24, Cyp4f13, Map4k4, Acadl, Usp43, Timm8a2, Ppp2cb, C2cd5, Ech1, Retsat, Rbm22, Sh3glb1, Tppp3, Lrrc20, Mtfr1, Alyref, Nxt1, Elf1, Cast, Ssb,
Zfp41, Chst12, Csnk1g1, Mrpl12, Bcr, Mrps15, Grpel2, Smdt1, Snn, Cbr3, Ubr3, Tsc22d1, Arhgef18, Npm3, Stx4a, Crebrf, Sugp1, Sh2b1, Nuak2, Tmem209, Xpo1, Zfp438, Bcl7b, Hipk2, Zscan10,
Smad3, Zfand2a, Esd, Ddx11, Hivep3, Ccdc88a, B3gnt8, Celsr1, Zbtb44, Ttc4, Hint1, Cnp, Rpl41, Acvr1b, Rbm4b, Bmal1, Hoxc13, Agfg1, Coro7, Riox2, Ptch2, Rfc4, Arl6, Slc25a23, Adgrl1,
Trim7, Tmem171, Tent2, Desi1, Cox5a, Cyp27a1, Bcs1l, Tradd, Naa30, Dis3l2, Rock2, Ythdc1, Fam114a1, 40243, Oplah, Thumpd1, Chst8, Hexb, Pdcd6, Zfp524, 0610025P10RIK, Ddx42, Cog8, Zfp655, Styxl1,
Ctcf, Adgrg5, Ca2, Tssk6, Uvrag, Notch4, Spin1, Fscn1, Syngr1, Slc25a42, Cfap20dc, Leprotl1, Dnaaf5, Ube2d3, Slc35g1, Uspl1, Sgtb, Ptpn6, AK129341, Fabp3, Patz1, Cit, Zcchc7, Ripply1, Slc39a6,
Cox14, Ackr3, Ptpra, Lamtor2, Blvrb, Nkapl, Plekhg2, Actn1, Pcf11, Pa2g4, Dut, Fsd1l, Ciao1, Adsl, Shoc2, Pkp2, Krtcap2, Trim46, Kat6a, Slx1b, Dclre1a, Repin1, U2surp, Maneal, Sugp2,
BC060632, Itgb1, Mob1b, Tiprl, Rita1, Bace2, Hsp90ab1, Rnf185, Tbc1d24, Tut7, Ivns1abp, Xpo5, Aldh7a1, Armc7, Lypla2, Slc22a4, Pelp1, Trim13, Fdps, Pafah1b3, Spata1, Anp32b, Strada, Sacm1l, Strn,
Mgarp, Mrpl50, Kras, Plec, Bcat2, Prr19, Cdc34, Rsrc2, Lrfn4, Scaf11, Ncapg2, Snrnp70, Sdr9c7, Lin52, Map3k4, Abhd2, Mrpl1, Nbl1, Epb41l1, Iscu, Taf10, Icam5, Tmem127, Atraid, Smad2, Rnf166,
Rnf7, Stx2, Adrb2, Whr1, Chlsn, Abi1, Nectin2, Ptgfr, Rabif, Slbp, Zfp664, Smarcc1, Foxh1, Ndufaf5, Idi1, Nags, Pxmp2, Rac1, Ube2n, Gle1, Pou5f1, Crhr1, Vps37c, Nxph4, Gpr137,
Txndc17, Zfp688, Ubqln4, Hint3, Cmtm6, Esyt3, 40428, Prdm14, Epb41l5, Erlin1, Nradd, Tst, Irgq, Nkain2, Fbxo31, Psap, Map4k2, Btbd9, Nit1, Gpx1, Als2cl, Apba1, Cdip1, Srpk1, Rassf5,
Eif2s1, B3gnt2, Snip1, Rasgrp1, Dars1, Tmem53, Slc7a6os, Rpa1, Map2k3, Actn4, Stag1, Sdcbp, Banp, Rab8b, Crlf3, Tmco6, Pym1, Lrrc42, 3110048E14RIK, Gprc5a, Hinfp, Akirin2, Med21, BC046331, Metrnl,
Gamt, S100pbp, Cactin, Spry4, Arvcf, Polb, Mgat4e, Cripto, Lnpk, Ezr, Mtdh, Acap3, Tmem135, Ttll1, Lrrc61, Man1c1, Snx14, Herpud2, Ago3, Znrf2, Micu1, Pole, Cipc, Brwd1, Wee1,
Ubtd1, Zfp367, Zfp78, Acp3, Hdlbp, Castor1, Tmbim6, Orai1, Acads, Plekhg5, B4galt7, Dcps, Anxa2, Etv3, Irf1, Afg2a, Tcl1, Haus1, Lrp10, Pofut2, Wwc2, Tyw1, Znrf1, C1qbp, Zfp677,
Fsaf1, Nsd2, Gxylt1, Nup133, Rab35, Cenpa, Gtf3c4, Thbs3, Atl2, Tubb2a, Eef1a1, Atp5f1d, Cab39, Cops7b, Clpb, Brd9, Cox7a1, Selenoh, Cers4, Tomm70a, Cyp2s1, Rbpj, Ldlrap1, Setd6, Slc30a9,
Arl8b, Trim27, Rad9a, Ccdc83, Fus, Rassf1, Nt5dc3, Sun2, Cfap68, Tmem167b, Alkbh5, Cdc27, Gnptab, Tcf4, Mettl16, Isca1, Slc12a9, Kif15, Pip4k2b, Usp22, Grn, Srrm4, Grsf1, Efhd2, Eif2b5,
Rfng, Set, Isyna1, 4833420G17Rik, Rtn4, Ckap4, Ska2, Sulf2, Rnaseh2b, Erbin, Gm1123, Txndc11, Gpr35, Parp2, Ppp1r12a, Zfp397, Limk1, Xbp1, Snx10, Pus7, AA536743, Ppp1r16a, Ndrg2, Hexim1, Lgals8,
Syncrip, Ap3d1, Kcnma1, Lyar, Gucd1, Mfsd2b, Cep57l1, Klhl11, Smyd4, Phf23, Klhl20, Uqcrh, Xrn1, Akap19, Rarg, Sap18, Usp13, Trim35, Aff4, Pipox, Donson, Cdr2, Tacc1, Eif4e2, Slc30a6,
Ly6e, Sptbn1, Cpeb2, Icmt, Tamalin, Ctps1, Grk4, Khnyn, Eif3i, Cdc42se2, Otud4, Smim14, Tspan15, Dmac2l, Sqle, Elmod3, Serinc1, Itfg1, Creb3, Tmem33, Orai3, Unc5a, Crtc1, Anxa8, Hes2,
Gm2a, Actr2, Zfp142, AA881470, Mta2, Zfas1, Bysl, Mmp17, Psme4, Tbl1xr1, Ywhag, Mettl23, Cpsf3, Mrm2, Nr2f6, Trim3, Hacd1, Rmc1, Nsmce2, Dcaf12, Morn1, Unc13a, Lsm4, Cbl, Cmtm7,
Lman1, Napb, Cryzl1, Bbln, Shq1, Slc71a2, Ube2g1, Cdh5, Slc52a2, Cks2, Ldb1, A730049H05Rik, Homer3, Hcfc1, Tatdn2, Spsb1, Trpm7, Pdcd5, Cct6a, Zng1, Pim1, Tmem256, Eif5, Arhgef17, Hook1,
Mrm3, G430095P16Rik, Tceanc, Rb1, Mif, Apaf1, Arhgef2, Cdh3, Sft2d2, Smndc1, Tmem134, Golim4, Rwdd1, Nppb, Med26, Srgap1, Pgm1, Lrp11, Glipr2, Sort1, Chchd7, Prdx3, Tnfaip8l1, Ddx5, BC018465,
Cdc42se1, Lamb2, Ccnl1, Syt7, Ccnl2, Chmp7, Mllt11, Ykt6, Fank1, Orc6, Usp12, Entrep3, Nek2, Hdgf, Mier2, Prkaa1, Rps6ka5, Vwa2, Akap12, Prkag1, Lemd2, Zfpm1, Zfhx2, Kcns3, Mcur1,
Fbxl8, Lhx5, Trmt1l, Dbnl, Zfp251, Smg1, Nsun2, Kif16b, Tcf19, BC030440, Spata24, Hemk1, Get4, Pcsk4, Pwp1, Jph1, Clcn6, Kif3b, Me2, Mxd3, Klf16, Avpi1, A4galt, Ttll8, Ccdc28a,
Commd2, Atad3a, Gtf2h5, Tomm40, Hnrnpd, Zmym6, Polr2d, Ranbp17, Wbp2, Trim15, Cst3, Polr3f, Nup62, Slc8b1, Rif1, Mphosph10, Slc16a1, Fbxo15, Crbn, Igsf8, Snx5, Rtn4r, Hnrnph3, Dctn4, Cdc16,
Cdkn1a, Anapc7, Vac14, Ube3b, Trim41, Ctdp1, Lsm3, Tcea3, Adh5, Letmd1, Ncbp3, Rcn1, Rcan1, Adipor1, Adm2, Dpy19l4, Rabl6, Pomp, Gatad2a, 1110038F14Rik, Casp9, Trim28, Pycard, Sh2b2, Serpinb6a, Stk40,
Csnk1g2, Irf2bpl, Sf3b1, Sars1, Ripk3, Eif4h, Spata2l, Ola1, BC027061, Slc6a7, Pheta1, Elp2, H3c11, Rnf149, Chmp1b, Rxra, Smox, Smc2, Tppp, Rps3a1, Polr1e, Hey2, Crabp1, Fkbp9, Lman2,
Ninj1, Gdi1, Gipc1, Llgl1, LOC666704, Uhrf2, E2f7, Pou2f1, AW554918, Pld6, Ly6h, Sphk1, Spata22, ADSS, Ntng2, Gabpb1, Dlgap4, Kif1b, Nfyb, Ptp4a1, Phkb, B4galt5, Slc38a9, Gdpgp1, Tfcp2l1,
Tram1l1, Yars1, Wdfy2, Irf3, Arl4a, Ranbp2, Nectin3, Impa2, Smyd5, Esf1, Ergic3, Klrg2, Kif11, Tpt1, Esyt2, Fbxo21, Mrps18b, Hspa13, Actn3, Hipk1, Mpc2, Gpsm2, Calcoco1, Snap29, Mynn,
Zfp536, Abl2, Ywhab, Dstn, Ttc9b, Mindy1, Eri2, Scfd1, Cmss1, Notch1, Dhx32, Ubac2, Gatd3a, Gabarap, Emc10, Cenpq, Kpna1, Gtpbp4, Xpnpep3, Atg4b, Slc22a5, Cnnm3, Pdk3, Rps8, Asns,
Rbm38, Dtd1, Anxa5, Gda, Slc25a16, Nomo1, Srrm1, Hs1bp3, 4831426I19RIK, Elp1, Gpcpd1, U2af1, Mxd4, Glod4, Calr, Farp1, Abca3, Cdk5, Eps15, Hspd1, Mmaa, Aste1, Ube2z, Snd1, Dram1, Ifnlr1,
Hoxa1, Gm5468, Dkkl1, Nmnat1, Inppl1, Smarcd1, 1110059G10Rik, Tcf3, Nipa2, Cnih3, Cops6, Csnk2a1, Selenoo, Gnb1l, Ppl, Tpgs2, AI427515, Csk, Stk38, Eif2ak2, Nfe2l2, Stip1, Abcc4, Rps25, Platr26,
Sh3gl1, Bcl2l12, Nfrkb, Azi2, Spmap2l, Mtg2, Fkbp3, Acot8, Map4k3, Mcoln1, B3gnt7, Zc2hc1c, Tgif1, Ltbp2, Mrpl18, Tal2, Tspan1, G2e3, Haus8, Pacs2, Prdm2, Sdc4, Kcna4, Utrn, Cbln3,
Sf3a1, Tmem177, Sh2b3, Wdr36, Pgpep1, Thoc1, Uchl5, Gk5, Mettl6, Atp6v1b2, Nvl, Tmem125, Lgi4, Zmynd12, Lrpprc, Klf3, Pabpc1, Ppp1r26, Pdp2, BC067047, Tomm7, Fxyd4, Gm527, Ahrr, Slc7a15,
Ap5z1, Pdcd10, Nt5c2, Gls, Rap2a, Cstb, Fgf3, B3gat3, Cenpf, Ahcyl1, Cldn3, Ran, Ipmk, Pif1, Wwc1, Bptf, Ntan1, Ccm2, Trip13, Tfrc, Rev3l, Polr2e, Zfp335, Arl8a, Wtap,
Tedc1, Tex264, Ywhaq, Unc50, Srr, Brme1, Atp1b3, Cd164, Bag1, Vamp4, Asxl2, Cpsf6, Klf5, Evpl, Serpinb5, Fnbp1l, Macrod2, Ddost, Slc5a6, Zhx1, Ywhaz, Tmed3, Vapa, Mbtps1, Kdelr3,
Zc3h14, Tmem63c, Sod1, Dnali1, Cadm4, BB128963, Eefsec, Inf2, Zfat, Ikbip, Polr2i, Rbbp8, Mien1, X99384, Tnfrsf12a, Hsd17b11, Selenoi, Gnpda1, Proser2, Cnot8, Kcnb1, Foxk1, Bud13, Sec13, Rab5a,
Mrpl15, Baz1b, Krt18, Thap3, Mtmr4, Rps6ka2, Bmp8b, Cct7, Rab42, Per2, Tmsb10, Nfat5, Fbxo30, Large2, Dync1i2, Igsf9, Megf11, Acot9, Bora, Diablo, Katnal1, Ube4a, Lrsam1, Tob2, Senp8,
Nup188, Rnf216, BC004728, Zfp106, Naxd, Ttll13, Ap2a1, Larp1b, Arl15, AA960436, Prokr2, Aldh6a1, Fzd10, Rps6ka1, Myb, Hoga1, Rpl37, Slc4a3, Rreb1, Lrrc1, Tbp, S1pr3, Fzd2, Ankrd6, Ntaq1,
Pradc1, Dbf4, Lpgat1, Cnbp, Psmd14, Niban3, Ccdc92, Toe1, Dtl, Pimreg, Mgll, Csnk1a1, Gtf2a1l, Mfap3l, Tbc1d10c, Brd1, Rrn3, Phf5a, Zfp408, Grcc10, Cers5, Trim25, Sin3b, Tmem43, Mrpl57,
Tab3, Xpo6, Lpcat1, Hddc3, B3galt4, Mau2, Pde8a, Drg1, Ndrg1, Cebpg, Pld3, Calm1, Prkab2, Mfn2, Rfx3, Ncaph, Mcee, Tnfrsf13c, Gli3, Rangap1, Zfp672, Tektip1, Ppp1ca, Ccnf, Bspry, Stpg2,
Zfp12, Trim71, Zfp566, Mtss1, Dst, Rgma, Fchsd2, Borcs6, Wasf2, Ctdspl2, Stard3nl, Plekhg3, Aph1a, Stx16, Rab43, Wdr48, Rfc1, Pidd1, Kmt2a, Kank2, Prkab1, Atp8b3, Snhg11, Ppara, Ttll3,
Pard6a, Kcnk5, Tob1, Cyb561a3, Wnt7b, Slc52a3, Gigyf2, Gpc4, Rbm34, Hic2, Dennd2c, Ankra2, Eapp, Srd5a3, Lnpep, Rnf227, Mid1ip1, Eno1, Mllt6, Ift54, Arpc4, Ttc14, Btf3, Alox12, Maco1,
Pitpnb, Atp13a1, Ube4b, Stkld1, Mreg, Ap5b1, Yes1, Ift46, Ndufa7, Efnb3, Tent4a, Zic5, Fbxl18, BC052040, Dscc1, Mthfd1, Dmwd, Rpl5, P4htm, Acadm, Hsf5, Gtf2a1, Klhdc3, Meaf6, Cinp,
Slc17a5, Bccip, Spink10, Trappc1, Herc4, Cited2, Chsy1, Slc25a27, Eif4enif1, Mbd6, Itsn1, Ift25, Ifrd1, Azin1, Apba2, Mphosph6, Carm1, Tmem106c, Senp3, Slc9b1, Dapk2, Pdlim5, Pygl, Ramac, Mafk,
Glrx3, Klhl2, Pdss2, Syt1, C78339, Gpt2, Cdc42bpb, Wars2, Pak1ip1, Slc25a22, Lzic, Tspo, Cd47, Edrf1, Dstyk, Ercc6l, Prodh, Tyw5, Cyp1b1, Fastk, Cryba4, Pdrg1, Akap1, Ppp1r35, Tspan17,
Sema6a, Khdrbs1, AK154409, Qrich1, Cdk2, Mef2a, Lama1, Zc3h15, Susd6, Klc1, Bmpr1a, Foxo3, Ptk2b, Ucp2, Got2, Cyfip1, Dguok, Cc2d1b, Ppp1r7, Ferry3, Nae1, Slc1a5, Zfp346, Glg1, Fads1,
1700102P08Rik, AK162044, Neurl1b, Rab12, Cblc, Dnai1, Gnao1, Bsdc1, Adtrp, Erbb2, 4930483J18Rik, Taf5l, Ndel1, Galnt1, Nqo2, Slc72a1, Gtf3c5, Swt1, Ankrd10, Mvb12a, Rmnd5a, Wdr91, Siva1, Arsi, Cers2,
Glt8d1, Sdf4, Dclk2, Serac1, Abt1, Copg2, AA408296, Hira, Fbxl14, Tep1, Slc25a39, Rapgef1, 9130401M01Rik, Rap2b, Aen, Cggbp1, Ndufs1, Myh9, Usp27x, Lrrc8a, Arid1a, Ankrd28, Gtf3c6, Clcn2, BC005537,
Tmem245, Usf2, Ugdh, Acss2, Luzp1, Capn1, Pithd1, Tmem94, Lhfpl5, Lnx2, Osr2, Phospho1, Txndc9, Cnot10, Uhrf1, Alkbh7, Trrap, Rnf14, Jpt1, Tprkb, Atp10a, Bbs9, Cdk4, Vps26c, Acp5,
Cchcr1, 2310022A10Rik, Krit1, Exosc7, Gltp, Eif3e, Ncapd2, Cog1, Rasgrp2, Efna3, Camk1d, Fam20b, Gtpbp6, Sfrp1, Gcnt1, Git1, Ing2, Poldip3, Zdhhc3, Cul3, Sinhcaf, Fam111a, Cnppd1, Slc1a1, Sumf2,
Stk39, Msi1, Snx21, Tdrd3, Rassf3, Polg2, Acp2, Tmem234, Slc16a9, Cdk1, Fdft1, Churc1, Fnbp1, Tiparp, Efnb2, Cyp4f39, Magi1, Bap1, Nova2, Il15, Gatd1, Stk32a, Zfp593, Gart, Use1, Mastl,
Mobp, Junb, Sgo2a, Prr15, Ears2, Plekhh3, Clasrp, Zyg11b, Fbxo5, R74862, Mtx1, Lgalsl, Kctd9, Rev1, Ankrd37, Dram2, Adm, Stradb, Slc25a13, Lrrn4cl, Barx2, Trim26, Pde11a, Lgals3, Fam72a,
Mrps17, Faf1, Foxo6, Ogdhl, Flii, Ppm1g, Klhl34, Fbxo44, Bard1, Ehd1, Tcfl5, Cfap263, Rnf170, Mecr, Ebna1bp2, Seh1l, Prkar1a, L2hgdh, Ap1g2, Snupn, Hhipl1, Morc3, Lmtk2, Calu, Mapk1ip1l,
Camk2d, Rps19, Utp15, Id3, Fhdc1, Slc29a3, Lhb, Ccn3, Elmo3, Rpl22, Mical1, Smpd3, Pwwp2b, Cdhr1, Dr1, Mzt1, Chp1, Tmem74, Arl2, Zdhhc18, Son, Atp23, Vps11, Rab24, Abi2,
LOC380687, Cc2d1a, Smap2, Hycc1, Pdzd11, Serf1, Zfp28, Zc2hc1a, Hs3st3a1, Arrdc1, Stat6, Atxn2, Nt5dc1, Mrpl17, Rsrp1, Cdk5rap1, Gabbr1, Comtd1, Fkbp1a, Dnajb1, Vcf1, Zfp646, BC004044, Ica1, Prkci,
Itprid2, Pja2, Ankrd9, Lonp2, Amotl2, Alg14, Usp30, Itga2, Dclk1, Adipor2, Gm1070, Prmt7, Parp6, Atp10d, E2f8, Socs2, Pigp, Optn, Epn1, Plekhf2, Etf1, Arpc5l, Tmem150a, Pnpla8, Spata20,
Ctnna1, Slc25a1, Fam174c, Atl3, Ifitm3, Pabpc4, Rasl12, Cyb5b, Ndufs7, Ccdc47, Irak2, Ssna1, Ppia, Msmo1, Ahctf1, Eef1b2, Myo9b, Raver2, Stard6, Lmx1b, Hlf, Dpp7, Ciart, Dnaja2, Pfdn2,
Nol9, Tmem123, Rps5, Arpin, Rab23, Abcd1, Sgo1, Pola2, Tmem179, Anln, Ptpn21, Phax, Agap3, Polr3b, Rnf2, Morc1, Ptprj, Mif4gd, Srp19, Tas1r1, Trim56, Capza2, Plpp2, Sc5d, Cnot2,
Ddx41, Oser1, Vcpip1, Glis2, Vamp3, Arl5b, Grk6, Plekha2, Sgpl1, BC089491, Pick1, Plag1, Echs1, Zfp384, Nme2, Celf1, Cox17, Mrps33, L1td1, Fbxo6, Crip2, Spryd7, Taco1, Mkln1, Aacs,
Psen1, Pip4p2, Szrd1, Lrrfip1, Heatr3, Ciao2a, Eif4b, Pomk, Pomgnt1, Igf1r, Kdm7a, Pkn3, Nek7, Sltm, Mrps7, Trip12, Ankmy1, Ptma, Gar1, Tpk1, Lfng, Arih1, BC004004, Ankrd33b, Sumo2,
Trappc10, 2310057M21Rik, Ddah2, Mtmr12, AI467606, Pacs1, Cfl1, Klf10, Rab3d, Far1, Faap100, Rer1, Arf4, Phykpl, Chchd4, Kdsr, Smg7, Il17rc, Wdr53, Col5a1, E2f5, Erp29, Tle6, Gfra2, Arl2bp,
BC031781, Tbcd, Fkbp4, Fgfr3, Ass1, Csnk2a2, Hspe1, Rnf13, Sos1, STXBP3A, Vps4a, Btbd7, Sbds, Ephb4, Eif4a1, Tmem54, Zdhhc23, Zfp622, Spag7, Dhrs13, BC005624, Ro60, Ppif, Cd109, Atic,
Por, Klf4, Pigz, Prcp, Nek11, Gga3, Sox15, Washc5, Stk11ip, Insr, Tpst2, Ap2m1, Irf9, Ift140, Ric8a, Lars2, Cyp39a1, Afg3l1, Nras, Mnt, Rpl22l1, Nelfb, Fam168a, Polr3d, Nup160,
Aco1, Sdad1, Scube3, Pabpn1, Pik3r1, BC019943, Zfyve1, Chst11, Pkn2, Pde4a, Micu2, Wnt6, Hadha, Katnbl1, Zbtb7a, Nup107, Ube2o, Sdccag8, Nemp2, Zbtb5, Unc45a, Prune1, Rheb, Tbrg4, Lrrfip2,
Kdm2a, Usp32, Vgf, Ddias, Isoc1, Rpl12, Sestd1, Fbxo2, Midn, Rfx1, Zmym1, Ddit4l, Hps3, BC048403, Pip4p1, Prdm4, Ttc33, Esrra, Mapk7, Prelid2, Kdm5b, Skic8, St14, Tmc6, SFRS10,
Tgif2, Tbrg1, Mthfr, Cx3cl1, Cdkn1c, Unc13d, Cpt1c, Calm3, Agpat2, Col6a2, Yeats4, AI662250, Tspan14, Psmd2, Gfod1, Clk4, Rnase4, Hck, Zfp865, C2cd2l, Slx4ip, Msh2, Suz12, Ifrd2, Wwox,
Sptan1, Tmem41b, Nfyc, Atp2a3, Cabin1, Nipsnap2, Coro1c, Immt, Nop2, Csrp1, Lin7b, Kctd21, Mdh2, Nanog, Riok1, Fcho2, Cbx1, Hvcn1, Cpt1b, Tmie, Atxn2l, Mybl1, Lsm1, Rxylt1, Pinx1,
Baiap2, Sun1, Baiap2l1, Cxxc1, Fpgs, Spire2, Thoc6, Kntc1, Mad2l2, Ppm1a, Scrib, Tdrp, Naxe, Ago2, Helb, Tigar, Agpat4, Nip7, Tcaim, Depdc7, BC038286, Fam229b, Gfer, Sec61a1, Glrx5,
Gen1, Gps1, BC020077, Polr2a, Rnf11, Bcap31, Lig1, Afg1l, Ciao2b, Hunk, Ipo13, Ccdc68, Ablim3, Mgat4b, Amdhd2, Pdlim1, B3gnt5, Osbpl1a, Larp6, Tcp11, Irak3, Rdx, Dok4, Tfr2, Faf2,
Stxbp2, Rbfox2, Ulk2, Mybbp1a, Tmem192, Psip1, Zfp296, Zfp768, Ntmt1, Aldh16a1, Trappc8, Stk35, Ubxn1, Ube2g2, Rybp, Ngfr, Ppm1j, Eif4a2, Cdkn2aip, Ing1, Atad2, Rc3h1, Cep95, Gan, D2hgdh,
Ccne1, Comt, Hmgcl, Adcy3, Cth, Cbll1, Dmrt1, Pik3cb, Hps5, Vps37a, Cdkl3, Ostm1, Fcho1, Pdik1l, Uap1, Park7, Dll4, Adi1, Nsa2, Sccpdh, Rtel1, Vmp1, Wbp1l, Etfa, Supt6,
Tex10, Sec14l1, Mbtd1, Ppp2ca, Tmem126b, Sertad2, AI480556, Rnf44, Tmem141, Rtf2, Sertad1, Rpl8, Dazap2, Mgme1, Htatsf1, Maz, Jak2, Bcl7c, Izumo4, Upf1, Pard3, Foxq1, Tra2a, Slc12a4, Gnpat,
Cbln1, Timm21, Zfand2b, P4ha2, Zfp42, Fbxo38, Tcea1, Ap2s1, Gdpd3, Haus2, Eea1, Ddx54, Fbxl6
